EPI-1480-1 (PTK2B)
Homo sapiens, Harmonizome dataset NURSA Protein Complexes

Set type: protein complex
Association: protein-protein complex associations by identification of protein in complex recovered using IP-MS
Measurement: protein complex by immuno-precipitation followed by mass spectrometry

Genes (46):
CLCN1, CLTC, CRBN, DCD, DSG1, EEF1A1, EPS15L1, EXOSC4, H2BC10, HNRNPU, HOMEZ, HSPA1B, HSPA1L, HSPA2, HSPA5, HSPA6, HSPA8, IPO11, LMNA, MPZL1, NUCLEOLIN, NUMA1, NYNRIN, PEX6, PPFIA1,
PPFIA2, PPFIA3, PPP2CB, PPP2R1A, PPP2R5C, PPP2R5D, RBBP7, RPL11, TCIRG1, TOP1, TOP2A, TRIM25, TRIP13, TUBA3E, TUBB, TUBB2A, TUBB4B, TUBB6, TUBB7P, UBQLN1, UBQLN4
